GO term: exocyst localization
Species: Saccharomyces cerevisiae S288C
Database: Gene Ontology annotations
Description: Any process in which an exocyst is transported to, or maintained in, a specific location. An exocyst is a protein complex peripherally associated with the plasma membrane that determines where vesicles dock and fuse.
Identifier: GO:0051601
Synonyms: establishment and maintenance of exocyst localization; exocyst localisation
Parent terms: is a protein-containing complex localization
Aspect: biological process
Evidence codes: IGI genetic interaction; IMP mutant phenotype

Genes annotated directly (4):
- SEC3 (GTP-Rho binding exocyst subunit SEC3): involved in, IGI with EXO70 PMID:17717527; IGI with EXO70 PMID:18946089
- EXO84 (exocyst subunit EXO84): involved in, IMP PMID:15788396
- EXO70 (GTP-Rho binding exocyst subunit EXO70): involved in, IGI with SEC3 PMID:17717527; IGI with SEC3 PMID:18946089
- SEC6 (SNARE-binding exocyst subunit SEC6): involved in, IMP PMID:19073882
